Organism: Homo sapiens
Source: GenCC gene-disease validity submissions

Genes (2):
- POLR1A (RNA polymerase I subunit A): supportive (autosomal recessive, Orphanet) PMID:25913037
- TXNL4A (thioredoxin like 4A): strong (autosomal recessive, Ambry Genetics); definitive (autosomal recessive, ClinGen) PMID:25434003 PMID:28905882; limited (unknown, Labcorp Genetics (formerly Invitae)) PMID:25434003 PMID:28905882; supportive (autosomal recessive, Orphanet) PMID:25434003; 2 more

Disease: choanal atresia-hearing loss-cardiac defects-craniofacial dysmorphism syndrome
Identifier: MONDO:0012064
